Organism: Rattus norvegicus
Source: Rat Genome Database disease ontology annotations
Evidence codes: ISO sequence orthology

Genes annotated directly (1):
- Syk (spleen associated tyrosine kinase): ISO from OMIM; ISO from ClinVar PMID:25741868

Disease: immunodeficiency 82
A primary immunodeficiency disease that is characterized by recurrent infections with various organisms, as well as noninfectious inflammation manifest as lymphocytic organ infiltration with gastritis, colitis, and lung, liver, CNS, or skin disease and and that has material basis in heterozygous mutation in the SYK gene on chromosome 9q22.
Identifier: DOID:0061053
Synonyms: IMD82; immunodeficiency 82 with systemic inflammation
Parent terms: is a autosomal dominant disease; is a primary immunodeficiency disease; is a Inflammation
